Disease: alcoholic psychosis
Species: Rattus norvegicus
Database: Rat Genome Database disease ontology annotations
Description: An alcohol-induced mental disorder involving prominent hallucinations and delusions occurring during or shortly after acute alcohol intoxication or withdrawal.
Identifier: DOID:252
Synonyms: alcoholic psychoses
Parent terms: is a alcohol-induced mental disorder
Evidence codes: ISO sequence orthology

Genes annotated directly (1):
- Htr2a (5-hydroxytryptamine receptor 2A): ISO PMID:11842624
